# protein de-ADP-ribosylation

Organism: Homo sapiens
Source: Gene Ontology annotations
Aspect: biological process
Evidence codes: IBA biological aspect of ancestor; IDA direct assay; IEA electronic annotation

The process of removing one or more ADP-ribose residues from a protein.

Genes annotated directly (5):
- ADPRH (ADP-ribosylarginine hydrolase): involved in, IDA PMID:30472116; IEA; IBA
- ADPRHL1 (ADP-ribosylhydrolase like 1): involved in, IEA
- MACROD1 (mono-ADP ribosylhydrolase 1): involved in, IDA PMID:23474712
- MACROD2 (mono-ADP ribosylhydrolase 2): involved in, IDA PMID:23474712
- OARD1 (O-acyl-ADP-ribose deacylase 1): involved in, IDA PMID:23474714

Further genes annotated to more specific terms (1):
ADPRS

Identifier: GO:0051725
Synonyms: poly(ADP-ribose) removal from protein; protein amino acid de-ADP-ribosylation; protein poly(ADP-ribose) catabolic process; protein poly(ADP-ribose) catabolism; protein poly(ADP-ribose) degradation; protein poly(ADP-ribose) hydrolysis
Parent terms: is a protein modification process
Child terms with annotated genes: peptidyl-serine ADP-deribosylation (1); peptidyl-glutamate ADP-deribosylation (3)
